# DNA replication proofreading

Organism: Caenorhabditis elegans
Source: Gene Ontology annotations
Aspect: biological process
Evidence codes: IBA biological aspect of ancestor

Correction of replication errors by DNA polymerase using a 3'-5' exonuclease activity.

Genes annotated directly (2):
- pold-1 (DNA polymerase delta catalytic subunit): involved in, IBA
- pole-1 (DNA polymerase epsilon catalytic subunit): involved in, IBA

Identifier: GO:0045004
Parent terms: is a DNA repair; is a DNA-templated DNA replication maintenance of fidelity
